Organism: Mus musculus
Source: miEAA, GO Annotations indirect mature

microRNAs (2):
mmu-miR-15a-5p, mmu-miR-466l-3p

microRNA set: RNA methyltransferase activity (GO:0008173)
